# developmental and epileptic encephalopathy 79

Organism: Caenorhabditis elegans
Source: Alliance of Genome Resources disease annotations
Evidence codes: IEA electronic annotation

A developmental and epileptic encephalopathy characterized by onset in the first months of life of refractory seizures, severely impaired psychomotor development, hypomyelination, cerebral atrophy, and thinning of the corpus callosum that has material basis in heterozygous mutation in the GABRA5 gene on chromosome 15q12.

Associated genes (2):
- lgc-36 (Ligand-Gated ion Channel): implicated via orthology, IEA based on GABRA5 (Hsa)
- lgc-37 (Ligand-Gated ion Channel): implicated via orthology, IEA based on GABRA5 (Hsa)

Identifier: DOID:0112215
Synonyms: DEE79; early infantile epileptic encephalopathy 79; EIEE79; GABRA5-RELATED CONDITION
Parent terms: is a early infantile epileptic encephalopathy; is a autosomal dominant disease; is a developmental and epileptic encephalopathy
